Transcription factor: HB40 (AT4G36740) (part 2 of 6)
Species: Arabidopsis thaliana
Database: AGRIS AtRegNet

DAP-seq targets, PMID 27203113, continued:
AT1G62863, AT1G62870, AT1G62880, AT1G62950, AT1G62970, AT1G62975, AT1G62981, AT1G63010, AT1G63055, AT1G63057, AT1G63060, AT1G63100, AT1G63105, AT1G63110, AT1G63205, AT1G63220, AT1G63230, AT1G63240, AT1G63295, AT1G63300, AT1G63340, AT1G63410, AT1G63420, AT1G63430, AT1G63490,
AT1G63535, AT1G63550, AT1G63570, AT1G63590, AT1G63600, AT1G63630, AT1G63640, AT1G63660, AT1G63720, AT1G63740, AT1G63750, AT1G63790, AT1G63810, AT1G63820, AT1G63830, AT1G63835, AT1G63840, AT1G63850, AT1G63870, AT1G63880, AT1G63920, AT1G63960, AT1G64020, AT1G64107, AT1G64180,
AT1G64235, AT1G64300, AT1G64330, AT1G64340, AT1G64355, AT1G64360, AT1G64370, AT1G64380, AT1G64385, AT1G64405, AT1G64470, AT1G64530, AT1G64561, AT1G64563, AT1G64583, AT1G64590, AT1G64600, AT1G64610, AT1G64618, AT1G64620, AT1G64625, AT1G64680, AT1G64700, AT1G64710, AT1G64800,
AT1G64830, AT1G64870, AT1G64910, AT1G64920, AT1G65000, AT1G65010, AT1G65020, AT1G65050, AT1G65080, AT1G65180, AT1G65240, AT1G65280, AT1G65295, AT1G65481, AT1G65483, AT1G65484, AT1G65485, AT1G65490, AT1G65560, AT1G65780, AT1G65845, AT1G65870, AT1G65875, AT1G65900, AT1G65920,
AT1G65940, AT1G65985, AT1G66010, AT1G66020, AT1G66045, AT1G66090, AT1G66110, AT1G66173, AT1G66180, AT1G66190, AT1G66210, AT1G66235, AT1G66245, AT1G66300, AT1G66345, AT1G66440, AT1G66450, AT1G66460, AT1G66475, AT1G66480, AT1G66540, AT1G66553, AT1G66610, AT1G66620, AT1G66690,
AT1G66710, AT1G66760, AT1G66790, AT1G66820, AT1G66850, AT1G66855, AT1G66880, AT1G66890, AT1G66920, AT1G66990, AT1G67010, AT1G67025, AT1G67035, AT1G67050, AT1G67060, AT1G67105, AT1G67190, AT1G67200, AT1G67238, AT1G67250, AT1G67270, AT1G67280, AT1G67300, AT1G67310, AT1G67328,
AT1G67330, AT1G67340, AT1G67350, AT1G67390, AT1G67400, AT1G67420, AT1G67455, AT1G67480, AT1G67510, AT1G67580, AT1G67590, AT1G67635, AT1G67640, AT1G67650, AT1G67660, AT1G67720, AT1G67750, AT1G67760, AT1G67780, AT1G67790, AT1G67792, AT1G67800, AT1G67820, AT1G67860, AT1G67865,
AT1G67870, AT1G67875, AT1G67900, AT1G67910, AT1G68040, AT1G68070, AT1G68160, AT1G68180, AT1G68200, AT1G68230, AT1G68260, AT1G68300, AT1G68330, AT1G68350, AT1G68360, AT1G68380, AT1G68390, AT1G68410, AT1G68430, AT1G68440, AT1G68470, AT1G68490, AT1G68500, AT1G68552, AT1G68568,
AT1G68570, AT1G68585, AT1G68600, AT1G68620, AT1G68630, AT1G68660, AT1G68710, AT1G68735, AT1G68810, AT1G68820, AT1G68845, AT1G68860, AT1G68875, AT1G68907, AT1G68920, AT1G68935, AT1G68960, AT1G69030, AT1G69050, AT1G69080, AT1G69090, AT1G69100, AT1G69130, AT1G69140, AT1G69150,
AT1G69160, AT1G69190, AT1G69250, AT1G69325, AT1G69360, AT1G69420, AT1G69430, AT1G69450, AT1G69460, AT1G69485, AT1G69523, AT1G69526, AT1G69550, AT1G69570, AT1G69572, AT1G69580, AT1G69590, AT1G69650, AT1G69680, AT1G69710, AT1G69760, AT1G69790, AT1G69800, AT1G69818, AT1G69825,
AT1G69860, AT1G69900, AT1G69910, AT1G70000, AT1G70020, AT1G70040, AT1G70100, AT1G70110, AT1G70120, AT1G70160, AT1G70185, AT1G70200, AT1G70209, AT1G70220, AT1G70250, AT1G70270, AT1G70360, AT1G70380, AT1G70390, AT1G70400, AT1G70420, AT1G70505, AT1G70518, AT1G70550, AT1G70581,
AT1G70640, AT1G70680, AT1G70720, AT1G70740, AT1G70750, AT1G70770, AT1G70780, AT1G70782, AT1G70790, AT1G70820, AT1G70870, AT1G70880, AT1G70885, AT1G70900, AT1G70944, AT1G70960, AT1G70970, AT1G70985, AT1G70990, AT1G71020, AT1G71080, AT1G71200, AT1G71235, AT1G71300, AT1G71320,
AT1G71350, AT1G71360, AT1G71370, AT1G71410, AT1G71691, AT1G71695, AT1G71710, AT1G71810, AT1G71865, AT1G71866, AT1G71870, AT1G71900, AT1G71950, AT1G71970, AT1G71980, AT1G72010, AT1G72070, AT1G72080, AT1G72090, AT1G72100, AT1G72141, AT1G72160, AT1G72180, AT1G72200, AT1G72210,
AT1G72220, AT1G72240, AT1G72250, AT1G72270, AT1G72290, AT1G72350, AT1G72420, AT1G72430, AT1G72460, AT1G72480, AT1G72490, AT1G72500, AT1G72510, AT1G72530, AT1G72550, AT1G72570, AT1G72600, AT1G72720, AT1G72730, AT1G72760, AT1G72780, AT1G72790, AT1G72855, AT1G72880, AT1G73066,
AT1G73110, AT1G73170, AT1G73200, AT1G73210, AT1G73230, AT1G73240, AT1G73325, AT1G73340, AT1G73380, AT1G73390, AT1G73400, AT1G73460, AT1G73480, AT1G73490, AT1G73510, AT1G73530, AT1G73550, AT1G73580, AT1G73600, AT1G73610, AT1G73620, AT1G73660, AT1G73700, AT1G73740, AT1G73810,
AT1G73850, AT1G73860, AT1G73980, AT1G74010, AT1G74088, AT1G74120, AT1G74250, AT1G74320, AT1G74350, AT1G74440, AT1G74448, AT1G74458, AT1G74460, AT1G74490, AT1G74510, AT1G74610, AT1G74640, AT1G74680, AT1G74750, AT1G74790, AT1G74830, AT1G74860, AT1G74910, AT1G74929, AT1G74940,
AT1G74990, AT1G75000, AT1G75060, AT1G75070, AT1G75090, AT1G75170, AT1G75210, AT1G75230, AT1G75295, AT1G75300, AT1G75340, AT1G75360, AT1G75370, AT1G75388, AT1G75394, AT1G75400, AT1G75420, AT1G75460, AT1G75510, AT1G75530, AT1G75580, AT1G75590, AT1G75600, AT1G75610, AT1G75620,
AT1G75710, AT1G75717, AT1G75730, AT1G75740, AT1G75760, AT1G75810, AT1G75860, AT1G75870, AT1G75880, AT1G75890, AT1G75891, AT1G75900, AT1G75920, AT1G76010, AT1G76050, AT1G76070, AT1G76110, AT1G76140, AT1G76190, AT1G76200, AT1G76210, AT1G76230, AT1G76240, AT1G76250, AT1G76270,
AT1G76280, AT1G76350, AT1G76360, AT1G76405, AT1G76450, AT1G76460, AT1G76480, AT1G76510, AT1G76550, AT1G76590, AT1G76600, AT1G76610, AT1G76620, AT1G76640, AT1G76660, AT1G76670, AT1G76705, AT1G76720, AT1G76728, AT1G76800, AT1G76820, AT1G76840, AT1G76870, AT1G76878, AT1G76880,
AT1G76920, AT1G76940, AT1G76955, AT1G76960, AT1G76980, AT1G76994, AT1G77093, AT1G77095, AT1G77100, AT1G77160, AT1G77200, AT1G77220, AT1G77280, AT1G77290, AT1G77330, AT1G77340, AT1G77460, AT1G77500, AT1G77520, AT1G77525, AT1G77530, AT1G77540, AT1G77580, AT1G77600, AT1G77640,
AT1G77650, AT1G77655, AT1G77670, AT1G77680, AT1G77682, AT1G77700, AT1G77730, AT1G77746, AT1G77750, AT1G77765, AT1G77780, AT1G77790, AT1G77810, AT1G77830, AT1G77855, AT1G77880, AT1G77890, AT1G77910, AT1G77932, AT1G77960, AT1G77992, AT1G78020, AT1G78030, AT1G78040, AT1G78060,
AT1G78070, AT1G78095, AT1G78110, AT1G78150, AT1G78170, AT1G78210, AT1G78230, AT1G78250, AT1G78260, AT1G78265, AT1G78280, AT1G78310, AT1G78400, AT1G78410, AT1G78450, AT1G78460, AT1G78470, AT1G78480, AT1G78560, At1g78690p, AT1G78720, AT1G78780, AT1G78790, AT1G78800, AT1G78810,
AT1G78820, AT1G78840, AT1G78850, AT1G78860, AT1G78865, AT1G79030, AT1G79100, AT1G79120, AT1G79130, AT1G79150, AT1G79170, AT1G79260, AT1G79300, AT1G79420, AT1G79470, AT1G79510, AT1G79529, AT1G79540, AT1G79570, AT1G79640, AT1G79660, AT1G79870, AT1G79970, AT1G80040, AT1G80060,
AT1G80120, AT1G80130, AT1G80170, AT1G80180, AT1G80200, AT1G80220, AT1G80450, AT1G80470, AT1G80500, AT1G80520, AT1G80540, AT1G80555, AT1G80570, AT1G80580, AT1G80690, AT1G80720, AT1G80745, AT1G80750, AT1G80831, AT1G80865, AT1G80890, AT1G80910, AT1G80970, AT2G01023, AT2G01080,
AT2G01175, AT2G01220, AT2G01260, AT2G01310, AT2G01330, AT2G01410, AT2G01422, AT2G01440, AT2G01480, AT2G01510, AT2G01540, AT2G01560, AT2G01580, AT2G01600, AT2G01610, AT2G01640, AT2G01667, AT2G01680, AT2G01690, AT2G01700, AT2G01710, AT2G01780, AT2G01800, AT2G01810, AT2G01818,
AT2G01820, AT2G01840, AT2G01870, AT2G01900, AT2G01973, AT2G01990, AT2G02060, AT2G02190, AT2G02330, AT2G02370, AT2G02440, AT2G02498, AT2G02520, AT2G02550, AT2G02600, AT2G02630, AT2G02640, AT2G02650, AT2G02670, AT2G02680, AT2G02700, AT2G02720, AT2G02730, AT2G02795, AT2G02830,
AT2G02835, AT2G02840, AT2G02960, AT2G03010, AT2G03110, AT2G03130, AT2G03240, AT2G03250, AT2G03320, AT2G03330, AT2G03350, AT2G03360, AT2G03370, AT2G03470, AT2G03490, AT2G03505, AT2G03540, AT2G03550, AT2G03570, AT2G03610, AT2G03640, AT2G03660, AT2G03690, AT2G03700, AT2G03740,
AT2G03750, AT2G03790, AT2G03810, AT2G03860, AT2G03900, AT2G03913, AT2G03915, AT2G03920, AT2G03930, AT2G03931, AT2G03932, AT2G03935, AT2G03940, AT2G03955, AT2G03958, AT2G03960, AT2G03972, AT2G03980, AT2G04034, AT2G04037, AT2G04043, AT2G04045, AT2G04047, AT2G04050, AT2G04060,
AT2G04063, AT2G04080, AT2G04090, AT2G04100, AT2G04110, AT2G04115, AT2G04130, AT2G04135, AT2G04170, AT2G04190, AT2G04235, AT2G04280, AT2G04300, AT2G04305, AT2G04360, AT2G04460, AT2G04480, AT2G04490, AT2G04495, AT2G04500, AT2G04510, AT2G04570, AT2G04580, AT2G04650, AT2G04675,
AT2G04680, AT2G04770, AT2G04790, AT2G04795, AT2G04800, AT2G04810, AT2G04860, AT2G04920, AT2G05020, AT2G05050, AT2G05115, AT2G05133, AT2G05190, AT2G05220, AT2G05230, AT2G05250, AT2G05310, AT2G05350, AT2G05410, AT2G05430, AT2G05450, AT2G05490, AT2G05510, AT2G05518, AT2G05530,
AT2G05580, AT2G05590, AT2G05600, AT2G05635, AT2G05640, AT2G05642, AT2G05645, AT2G05647, AT2G05680, AT2G05700, AT2G05750, AT2G05752, AT2G05753, AT2G05760, AT2G05765, AT2G05786, AT2G05790, AT2G05812, AT2G05820, AT2G05830, AT2G05845, AT2G05910, AT2G05914, AT2G05920, AT2G05935,
AT2G05970, AT2G06020, AT2G06040, AT2G06045, AT2G06080, AT2G06125, AT2G06166, AT2G06240, AT2G06260, AT2G06280, AT2G06285, AT2G06303, AT2G06380, AT2G06400, AT2G06410, AT2G06430, AT2G06500, AT2G06540, AT2G06541, AT2G06550, AT2G06555, AT2G06562, AT2G06580, AT2G06750, AT2G06760,
AT2G06780, AT2G06822, AT2G06830, AT2G06845, AT2G06906, AT2G06910, AT2G06912, AT2G06920, AT2G06930, AT2G06940, AT2G06960, AT2G06973, AT2G06985, AT2G07020, AT2G07042, AT2G07070, AT2G07090, AT2G07100, AT2G07150, AT2G07155, AT2G07170, AT2G07190, AT2G07200, AT2G07215, AT2G07230,
AT2G07240, AT2G07290, AT2G07300, AT2G07310, AT2G07320, AT2G07360, AT2G07420, AT2G07460, AT2G07470, AT2G07483, AT2G07486, AT2G07500, AT2G07510, AT2G07520, AT2G07530, AT2G07540, AT2G07550, AT2G07570, AT2G07580, AT2G07620, AT2G07630, AT2G07700, AT2G07740, AT2G07744, AT2G07760,
AT2G07780, AT2G07811, AT2G07880, AT2G08986, AT2G09880, AT2G09890, AT2G09953, AT2G09956, AT2G09970, AT2G10000, AT2G10020, AT2G10030, AT2G10110, AT2G10232, AT2G10237, AT2G10253, AT2G10256, AT2G10260, AT2G10340, AT2G10440, AT2G10450, AT2G10480, AT2G10490, AT2G10500, AT2G10520,
AT2G10537, AT2G10590, AT2G10602, AT2G10605, AT2G10608, AT2G10611, AT2G10710, AT2G10720, AT2G10740, AT2G10760, AT2G10790, AT2G10802, AT2G10830, AT2G10870, AT2G10910, AT2G10921, AT2G10930, AT2G10931, AT2G10940, AT2G10950, AT2G10965, AT2G10970, AT2G10975, AT2G10980, AT2G10990,
AT2G11005, AT2G11015, AT2G11140, AT2G11150, AT2G11165, AT2G11166, AT2G11170, AT2G11180, AT2G11210, AT2G11240, AT2G11345, AT2G11380, AT2G11390, AT2G11400, AT2G11405, AT2G11410, AT2G11440, AT2G11450, AT2G11460, AT2G11462, AT2G11480, AT2G11485, AT2G11502, AT2G11522, AT2G11530,
AT2G11600, AT2G11610, AT2G11630, AT2G11640, AT2G11778, AT2G11820, AT2G11830, AT2G11850, AT2G11851, AT2G11870, AT2G11880, AT2G11891, AT2G11910, AT2G11940, AT2G11970, AT2G11980, AT2G12000, AT2G12060, AT2G12083, AT2G12100, AT2G12230, AT2G12290, AT2G12325, AT2G12340, AT2G12385,
AT2G12390, AT2G12400, AT2G12408, AT2G12461, AT2G12475, AT2G12640, AT2G12646, AT2G12650, AT2G12660, AT2G12670, AT2G12680, AT2G12730, AT2G12770, AT2G12905, AT2G12935, AT2G13116, AT2G13140, AT2G13145, AT2G13150, AT2G13160, AT2G13180, AT2G13190, AT2G13274, AT2G13280, AT2G13335,
AT2G13350, AT2G13363, AT2G13410, AT2G13422, AT2G13430, AT2G13469, AT2G13580, AT2G13590, AT2G13630, AT2G13690, AT2G13706, AT2G13710, AT2G13740, AT2G13750, AT2G13770, AT2G13830, AT2G13840, AT2G13850, AT2G13851, AT2G13910, AT2G14010, AT2G14030, AT2G14060, AT2G14070, AT2G14080,
AT2G14110, AT2G14190, AT2G14206, AT2G14220, AT2G14247, AT2G14280, AT2G14288, AT2G14300, AT2G14350, AT2G14420, AT2G14510, AT2G14520, AT2G14550, AT2G14590, AT2G14605, AT2G14630, AT2G14690, AT2G14692, AT2G14710, AT2G14730, AT2G14760, AT2G14793, AT2G14830, AT2G14840, AT2G14843,
AT2G14870, AT2G14880, AT2G14900, AT2G14940, AT2G14950, AT2G14980, AT2G14990, AT2G15000, AT2G15010, AT2G15020, AT2G15025, AT2G15029, AT2G15045, AT2G15060, AT2G15100, AT2G15128, AT2G15140, AT2G15170, AT2G15220, AT2G15240, AT2G15250, AT2G15260, AT2G15318, AT2G15320, AT2G15340,
AT2G15345, AT2G15360, AT2G15410, AT2G15510, AT2G15520, AT2G15540, AT2G15550, AT2G15555, AT2G15580, AT2G15590, AT2G15600, AT2G15610, AT2G15700, AT2G15710, AT2G15740, AT2G15750, AT2G15760, AT2G15770, AT2G15780, AT2G15830, AT2G15850, AT2G15870, AT2G15910, AT2G15960, AT2G16005,
AT2G16015, AT2G16050, AT2G16200, AT2G16210, AT2G16225, AT2G16230, AT2G16250, AT2G16290, AT2G16340, AT2G16380, AT2G16385, AT2G16405, AT2G16450, AT2G16460, AT2G16490, AT2G16505, AT2G16510, AT2G16535, AT2G16540, AT2G16550, AT2G16575, AT2G16586, AT2G16592, AT2G16630, AT2G16690,
AT2G16710, AT2G16730, AT2G16760, AT2G16790, AT2G16810, AT2G16840, AT2G16895, AT2G16900, AT2G16905, AT2G16940, AT2G16955, AT2G16960, AT2G16980, AT2G16990, AT2G17043, AT2G17050, AT2G17055, AT2G17070, AT2G17115, AT2G17150, AT2G17160, AT2G17190, AT2G17280, AT2G17295, AT2G17300,
AT2G17320, AT2G17340, AT2G17410, AT2G17442, AT2G17460, AT2G17490, AT2G17500, AT2G17540, AT2G17556, AT2G17590, AT2G17600, AT2G17610, AT2G17670, AT2G17680, AT2G17705, AT2G17710, AT2G17740, AT2G17760, AT2G17830, AT2G17845, AT2G17880, AT2G17930, AT2G17940, AT2G17960, AT2G17970,
AT2G18010, AT2G18070, AT2G18090, AT2G18110, AT2G18115, AT2G18162, AT2G18200, AT2G18210, AT2G18330, AT2G18360, AT2G18370, AT2G18420, AT2G18480, AT2G18490, AT2G18520, AT2G18530, AT2G18540, AT2G18560, AT2G18580, AT2G18590, AT2G18600, AT2G18630, AT2G18670, AT2G18680, AT2G18690,
AT2G18750, AT2G18810, AT2G18860, AT2G18890, AT2G18900, AT2G18910, AT2G18969, AT2G18970, AT2G18980, AT2G19000, AT2G19010, AT2G19050, AT2G19060, AT2G19100, AT2G19120, AT2G19130, AT2G19140, AT2G19150, AT2G19160, AT2G19180, AT2G19200, AT2G19220, AT2G19260, AT2G19360, AT2G19380,
AT2G19385, AT2G19390, AT2G19410, AT2G19420, AT2G19460, AT2G19582, AT2G19610, AT2G19650, AT2G19780, AT2G19790, AT2G19796, AT2G19803, AT2G19806, AT2G19825, AT2G19840, AT2G19880, AT2G19890, AT2G19893, AT2G19940, AT2G19970, AT2G20010, AT2G20050, AT2G20060, AT2G20070, AT2G20080,
AT2G20100, AT2G20110, AT2G20170, AT2G20230, AT2G20280, AT2G20298, AT2G20320, AT2G20362, AT2G20420, AT2G20463, AT2G20465, AT2G20470, AT2G20500, AT2G20595, AT2G20597, AT2G20605, AT2G20613, AT2G20618, AT2G20635, AT2G20670, AT2G20740, AT2G20940, AT2G21020, AT2G21080, AT2G21110,
AT2G21185, AT2G21188, AT2G21220, AT2G21235, AT2G21237, AT2G21300, AT2G21340, AT2G21420, AT2G21430, AT2G21465, AT2G21520, AT2G21550, AT2G21570, AT2G21630, AT2G21640, AT2G21655, AT2G21720, AT2G21725, AT2G21727, AT2G21830, AT2G21840, AT2G21860, AT2G21895, AT2G21920, AT2G22060,
AT2G22070, AT2G22080, AT2G22122, AT2G22155, AT2G22160, AT2G22180, AT2G22200, AT2G22230, AT2G22335, AT2G22340, AT2G22380, AT2G22420, AT2G22426, AT2G22440, AT2G22460, AT2G22510, AT2G22520, AT2G22530, AT2G22580, AT2G22620, AT2G22720, AT2G22750, AT2G22760, AT2G22790, AT2G22795,
AT2G22802, AT2G22805, AT2G22880, AT2G22890, AT2G22900, AT2G22905, AT2G22930, AT2G22941, AT2G22955, AT2G23020, AT2G23060, AT2G23067, AT2G23090, AT2G23093, AT2G23100, AT2G23118, AT2G23120, AT2G23142, AT2G23148, AT2G23160, AT2G23171, AT2G23230, AT2G23300, AT2G23330, AT2G23360,
AT2G23440, AT2G23450, AT2G23540, AT2G23672, AT2G23680, AT2G23690, AT2G23700, AT2G23710, AT2G23720, AT2G23755, AT2G23790, AT2G23830, AT2G23834, AT2G23840, AT2G23870, AT2G23910, AT2G23950, AT2G23960, AT2G23985, AT2G24030, AT2G24040, AT2G24080, AT2G24130, AT2G24165, AT2G24170,
AT2G24230, AT2G24240, AT2G24310, AT2G24330, AT2G24340, AT2G24400, AT2G24440, AT2G24513, AT2G24530, AT2G24545, AT2G24550, AT2G24560, AT2G24580, AT2G24620, AT2G24625, AT2G24693, AT2G24700, AT2G24730, AT2G24750, AT2G24760, AT2G24761, AT2G24791, AT2G24810, AT2G24860, AT2G24880,
AT2G24890, AT2G24950, AT2G24960, AT2G25015, AT2G25025, AT2G25120, AT2G25150, AT2G25185, AT2G25190, AT2G25200, AT2G25210, AT2G25220, AT2G25270, AT2G25300, AT2G25305, AT2G25310, AT2G25312, AT2G25330, AT2G25370, AT2G25380, AT2G25420, AT2G25482, AT2G25510, AT2G25520, AT2G25530,
AT2G25570, AT2G25605, AT2G25610, AT2G25670, AT2G25690, AT2G25697, AT2G25720, AT2G25730, AT2G25780, AT2G25800, AT2G25950, AT2G25964, AT2G25970, AT2G25980, AT2G26050, AT2G26090, AT2G26110, AT2G26120, AT2G26130, AT2G26160, AT2G26210, AT2G26230, AT2G26240, AT2G26340, AT2G26370,
AT2G26390, AT2G26500, AT2G26520, AT2G26680, AT2G26690, AT2G26695, AT2G26720, AT2G26730, AT2G26750, AT2G26780, AT2G26790, AT2G26970, AT2G27060, AT2G27080, AT2G27130, AT2G27160, AT2G27180, AT2G27200, AT2G27228, AT2G27240, AT2G27270, AT2G27310, AT2G27320, AT2G27360, AT2G27385,
AT2G27389, AT2G27390, AT2G27395, AT2G27420, AT2G27430, AT2G27460, AT2G27520, AT2G27540, AT2G27590, AT2G27650, AT2G27660, AT2G27670, AT2G27700, AT2G27770, AT2G27800, AT2G27830, AT2G27870, AT2G27900, AT2G27930, AT2G27935, AT2G27940, AT2G27950, AT2G27980, AT2G28010, AT2G28040,
AT2G28053, AT2G28060, AT2G28080, AT2G28085, AT2G28120, AT2G28140, AT2G28150, AT2G28200, AT2G28220, AT2G28310, AT2G28315, AT2G28360, AT2G28400, AT2G28410, AT2G28426, AT2G28480, AT2G28490, AT2G28507, AT2G28510, AT2G28540, AT2G28570, AT2G28580, AT2G28605, AT2G28660, AT2G28671,
AT2G28680, AT2G28690, AT2G28710, AT2G28720, AT2G28725, AT2G28770, AT2G28780, AT2G28810, AT2G28870, AT2G28920, AT2G28940, AT2G28960, AT2G28970, AT2G28990, AT2G29000, AT2G29030, AT2G29070, AT2G29150, AT2G29220, AT2G29250, AT2G29310, AT2G29340, AT2G29370, AT2G29452, AT2G29660,
AT2G29679, AT2G29790, AT2G29810, AT2G29870, AT2G29880, AT2G29970, AT2G29995, AT2G30020, AT2G30032, AT2G30050, AT2G30060, AT2G30090, AT2G30120, AT2G30230, AT2G30270, AT2G30300, AT2G30350, AT2G30380, AT2G30430, AT2G30460, AT2G30480, AT2G30540, AT2G30550, AT2G30615, AT2G30620,
AT2G30650, AT2G30660, AT2G30670, AT2G30690, AT2G30700, AT2G30710, AT2G30730, AT2G30780, AT2G30810, AT2G30820, AT2G30850, AT2G30930, AT2G30933, AT2G30940, AT2G30990, AT2G31005, AT2G31010, AT2G31035, AT2G31080, AT2G31090, AT2G31100, AT2G31110, AT2G31215, AT2G31220, AT2G31240,
AT2G31271, AT2G31290, AT2G31345, AT2G31370, AT2G31390, AT2G31432, AT2G31490, AT2G31540, AT2G31560, AT2G31580, AT2G31600, AT2G31625, AT2G31690, AT2G31710, AT2G31730, AT2G31740, AT2G31751, AT2G31790, AT2G31800, AT2G31820, AT2G31930, AT2G31940, AT2G31981, AT2G31990, AT2G32000,
AT2G32020, AT2G32050, AT2G32110, AT2G32140, AT2G32160, AT2G32190, AT2G32210, AT2G32240, AT2G32280, AT2G32310, AT2G32360, AT2G32380, AT2G32415, AT2G32430, AT2G32450, AT2G32487, AT2G32490, AT2G32500, AT2G32520, AT2G32560, AT2G32580, AT2G32630, AT2G32750, AT2G32760, AT2G32795,
AT2G32870, AT2G32880, AT2G32885, AT2G32910, AT2G32970, AT2G33140, AT2G33160, AT2G33170, AT2G33175, AT2G33180, AT2G33200, AT2G33260, AT2G33280, AT2G33320, AT2G33350, AT2G33360, AT2G33370, AT2G33440, AT2G33490, AT2G33509, AT2G33550, AT2G33680, AT2G33707, AT2G33710, AT2G33760,
AT2G33780, AT2G33793, AT2G33796, AT2G33830, AT2G33845, AT2G33847, AT2G33855, AT2G33890, AT2G33970, AT2G34000, AT2G34010, AT2G34030, AT2G34050, AT2G34060, AT2G34080, AT2G34100, AT2G34110, AT2G34120, AT2G34140, AT2G34150, AT2G34160, AT2G34185, AT2G34200, AT2G34210, AT2G34315,
AT2G34320, AT2G34340, AT2G34350, AT2G34355, AT2G34357, AT2G34360, AT2G34480, AT2G34530, AT2G34540, AT2G34585, AT2G34610, AT2G34670, AT2G34700, AT2G34730, AT2G34740, AT2G34800, AT2G34810, AT2G34820, AT2G34835, AT2G34890, AT2G35070, AT2G35075, AT2G35130, AT2G35170, AT2G35208,
AT2G35220, AT2G35250, AT2G35260, AT2G35280, AT2G35310, AT2G35360, AT2G35380, AT2G35382, AT2G35430, AT2G35470, AT2G35480, AT2G35590, AT2G35615, AT2G35760, AT2G35765, AT2G35820, AT2G35840, AT2G35850, AT2G35859, AT2G35880, AT2G35910, AT2G35945, AT2G36026, AT2G36030, AT2G36040,
AT2G36053, AT2G36090, AT2G36170, AT2G36210, AT2G36220, AT2G36255, AT2G36320, AT2G36325, AT2G36330, AT2G36360, AT2G36370, AT2G36410, AT2G36430, AT2G36440, AT2G36470, AT2G36485, AT2G36500, AT2G36550, AT2G36570, AT2G36600, AT2G36630, AT2G36632, AT2G36680, AT2G36690, AT2G36700,
AT2G36724, AT2G36730, AT2G36780, AT2G36792, AT2G36810, AT2G36815, AT2G36835, AT2G36854, AT2G36860, AT2G36885, AT2G36916, AT2G36930, AT2G36940, AT2G36950, AT2G36980, AT2G37020, AT2G37030, AT2G37050, AT2G37100, AT2G37120, AT2G37130, AT2G37140, AT2G37200, AT2G37362, AT2G37400,
AT2G37435, AT2G37440, AT2G37470, AT2G37478, AT2G37480, AT2G37540, AT2G37580, AT2G37610, AT2G37700, AT2G37730, AT2G37800, AT2G37810, AT2G37820, AT2G37830, AT2G37840, AT2G37890, AT2G37910, AT2G37950, AT2G37980, AT2G37990, AT2G38000, AT2G38010, AT2G38090, AT2G38160, AT2G38180,
AT2G38240, AT2G38250, AT2G38255, AT2G38304, AT2G38330, AT2G38370, AT2G38380, AT2G38480, AT2G38500, AT2G38510, AT2G38520, AT2G38544, AT2G38600, AT2G38646, AT2G38695, AT2G38790, AT2G38800, AT2G38905, AT2G38920, AT2G38970, AT2G38990, AT2G38995, AT2G39000, AT2G39020, AT2G39040,
AT2G39100, AT2G39130, AT2G39210, AT2G39300, AT2G39320, AT2G39360, AT2G39390, AT2G39400, AT2G39410, AT2G39415, AT2G39420, AT2G39430, AT2G39518, AT2G39520, AT2G39530, AT2G39540, AT2G39580, AT2G39590, AT2G39640, AT2G39710, AT2G39782, AT2G39790, AT2G39795, AT2G39805, AT2G39850,
AT2G39855, AT2G39870, AT2G39920, AT2G39950, AT2G39975, AT2G39980, AT2G40004, AT2G40008, AT2G40050, AT2G40070, AT2G40081, AT2G40095, AT2G40120, AT2G40130, AT2G40200, AT2G40230, AT2G40233, AT2G40250, AT2G40260, AT2G40316, AT2G40360, AT2G40390, AT2G40430, AT2G40435, AT2G40460,
AT2G40480, AT2G40530, AT2G40560, AT2G40570, AT2G40630, AT2G40660, AT2G40700, AT2G40720, AT2G40745, AT2G40802, AT2G40820, AT2G40910, AT2G40980, AT2G40995, AT2G41000, AT2G41050, AT2G41060, AT2G41130, AT2G41160, AT2G41178, AT2G41200, AT2G41225, AT2G41231, AT2G41233, AT2G41312,
AT2G41380, AT2G41391, AT2G41400, AT2G41415, AT2G41445, AT2G41470, AT2G41475, AT2G41480, AT2G41590, AT2G41640, AT2G41670, AT2G41730, AT2G41750, AT2G41790, AT2G41810, AT2G41820, AT2G41830, AT2G41840, AT2G41870, AT2G41890, AT2G41930, AT2G41945, AT2G42030, AT2G42040, AT2G42060,
AT2G42100, AT2G42110, AT2G42140, AT2G42150, AT2G42230, AT2G42290, AT2G42300, AT2G42310, AT2G42320, AT2G42330, AT2G42350, AT2G42425, AT2G42485, AT2G42490, AT2G42640, AT2G42660, AT2G42730, AT2G42760, AT2G42885, AT2G42930, AT2G42970, AT2G42990, AT2G43090, AT2G43120, AT2G43140,
AT2G43150, AT2G43235, AT2G43260, AT2G43261, AT2G43300, AT2G43320, AT2G43340, AT2G43375, AT2G43470, AT2G43490, AT2G43500, AT2G43560, AT2G43580, AT2G43590, AT2G43610, AT2G43620, AT2G43630, AT2G43660, AT2G43670, AT2G43700, AT2G43720, AT2G43730, AT2G43740, AT2G43800, AT2G43850,
AT2G43860, AT2G43871, AT2G43880, AT2G43890, AT2G43960, AT2G44065, AT2G44070, AT2G44120, AT2G44210, AT2G44220, AT2G44230, AT2G44240, AT2G44250, AT2G44280, AT2G44290, AT2G44330, AT2G44340, AT2G44370, AT2G44380, AT2G44383, AT2G44390, AT2G44420, AT2G44500, AT2G44525, AT2G44581,
AT2G44600, AT2G44660, AT2G44670, AT2G44710, AT2G44730, AT2G44780, AT2G44798, AT2G44820, AT2G44830, AT2G44920, AT2G44925, AT2G44930, AT2G44940, AT2G44995, AT2G45040, AT2G45126, AT2G45161, AT2G45180, AT2G45220, AT2G45290, AT2G45340, AT2G45403, AT2G45412, AT2G45460, AT2G45530,
AT2G45590, AT2G45610, AT2G45720, AT2G45730, AT2G45910, AT2G45920, AT2G46040, AT2G46050, AT2G46140, AT2G46150, AT2G46170, AT2G46192, AT2G46220, AT2G46250, AT2G46320, AT2G46360, AT2G46375, AT2G46420, AT2G46490, AT2G46535, AT2G46550, AT2G46600, AT2G46630, AT2G46640, AT2G46662,
AT2G46670, AT2G46690, AT2G46735, AT2G46780, AT2G46890, AT2G46930, AT2G46940, AT2G46995, AT2G47010, AT2G47150, AT2G47200, AT2G47280, AT2G47330, AT2G47340, AT2G47360, AT2G47410, AT2G47440, AT2G47485, AT2G47500, AT2G47530, AT2G47540, AT2G47550, AT2G47560, AT2G47610, AT2G47670,
AT2G47740, AT2G47790, AT2G47880, AT2G47890, AT2G47960, AT2G48030, AT2G48080, AT3G01085, AT3G01190, AT3G01202, AT3G01240, AT3G01250, AT3G01260, AT3G01300, AT3G01310, AT3G01322, AT3G01324, AT3G01329, AT3G01345, AT3G01410, AT3G01472, AT3G01513, AT3G01560, AT3G01620, AT3G01690,
AT3G01720, AT3G01730, AT3G01750, AT3G01760, AT3G01810, AT3G01860, AT3G01880, AT3G01890, AT3G01940, AT3G02010, AT3G02160, AT3G02220, AT3G02242, AT3G02250, AT3G02280, AT3G02290, AT3G02315, AT3G02468, AT3G02500, AT3G02530, AT3G02610, AT3G02740, AT3G02750, AT3G02790, AT3G02820
